microRNA: gga-miR-365b-5p
Species: Gallus gallus
Database: miRDB v6.0
Method: targets predicted by MirTarget, scored from 50 to 100; a score above 80 is most likely real

Predicted targets, score 80 to 90 (69):
- CACNB4 (calcium voltage-gated channel auxiliary subunit beta 4)
- SEC62 (SEC62 homolog, preprotein translocation factor)
- LYPD2 (LY6/PLAUR domain containing 2)
- LGALSL (galectin like)
- CA3 (carbonic anhydrase 3B)
- RMND5A (required for meiotic nuclear division 5 homolog A)
- AGPAT5L (1-acylglycerol-3-phosphate O-acyltransferase 5 like)
- CNTD1 (cyclin N-terminal domain containing 1)
- SLAIN1 (SLAIN motif family member 1)
- CYP2U1 (cytochrome P450 family 2 subfamily U member 1)
- TBX2 (T-box transcription factor 2)
- BCL7A (BAF chromatin remodeling complex subunit BCL7A)
- SLC24A3 (solute carrier family 24 member 3)
- TRMT9B (tRNA methyltransferase 9B (putative))
- LRRTM2 (leucine rich repeat transmembrane neuronal 2)
- ZBTB24 (zinc finger and BTB domain containing 24)
- SMARCE1 (SWI/SNF related, matrix associated, actin dependent regulator of chromatin, subfamily e, member 1)
- GOLT1B (golgi transport 1B)
- BG1 (BG antigen 1, MHCB region)
- GTF2H5 (general transcription factor IIH subunit 5)
- EMC7 (ER membrane protein complex subunit 7)
- GRIFIN (galectin-related inter-fiber protein)
- LIN28B (lin-28 homolog B)
- LOC121106448 (SLIT and NTRK like family member 2)
- GULP1 (GULP PTB domain containing engulfment adaptor 1)
- MMP2 (matrix metallopeptidase 2)
- IFT81 (intraflagellar transport 81)
- DCLK2 (doublecortin like kinase 2)
- HMG20A (high mobility group 20A)
- NIPSNAP2 (nipsnap homolog 2)
- INCENP (inner centromere protein)
- MTMR6 (myotubularin related protein 6)
- MASP2 (mannan binding lectin serine peptidase 2)
- ERBB4 (erb-b2 receptor tyrosine kinase 4)
- LATS1 (large tumor suppressor kinase 1)
- SLC8A3 (solute carrier family 8 member A3)
- TRAPPC10 (trafficking protein particle complex 10)
- PRRX1 (paired related homeobox 1)
- UBE4B (ubiquitination factor E4B)
- MTA3 (metastasis associated 1 family member 3)
- DENND4C (DENN domain containing 4C)
- KIF13B (kinesin family member 13B)
- TXN (thioredoxin)
- CELF4 (CUGBP Elav-like family member 4)
- SLC35F5 (solute carrier family 35 member F5)
- PDK3 (pyruvate dehydrogenase kinase 3)
- TEKT3 (tektin 3)
- LOC426220 (avidin-related protein 6-like)
- HS3ST3A1 (heparan sulfate-glucosamine 3-sulfotransferase 3B1)
- DSG4 (desmoglein 4)
- FAM162B (family with sequence similarity 162 member B)
- MUC13 (mucin 13, cell surface associated)
- BAG5 (BAG cochaperone 5)
- STX18 (syntaxin 18)
- MTNAP1 (mitochondrial nucleoid associated protein 1)
- IL5RA (interleukin 5 receptor subunit alpha)
- SELENOI (selenoprotein I)
- ATF7IP (activating transcription factor 7 interacting protein)
- RELN (reelin)
- LBR (lamin B receptor)
- PI4K2B (phosphatidylinositol 4-kinase type 2 beta)
- RANBP1 (RAN binding protein 1)
- THUMPD1 (THUMP domain containing 1)
- TBC1D9 (TBC1 domain family member 9)
- HOOK3 (hook microtubule tethering protein 3)
- FAM78A (family with sequence similarity 78 member A)
- MTHFD1L (methylenetetrahydrofolate dehydrogenase (NADP+ dependent) 1 like)
- KLHL21 (kelch like family member 21)
- LOC107053246 (exocyst complex component 1-like)

Predicted targets, score 90 to 100 (30):
ARHGEF26, B4GALT6, BPTF, BTG2, CNOT6, CPEB2, DUSP10, FLRT3, FRMPD4, GABRA4, GLS2, ISPD, KCNT2, LARP4, MBNL2, MPND, MYO16, NINJ1, NMNAT1, NRP1, PHACTR2, PPFIBP1, RHOBTB1, SEPHS1, SGTB,
TIAM1, TXNL1, WDR60, XRCC3, ZFHX3

Transcript models since retired from RefSeq, score 80 or more (84):
XM_001233924, XM_004935307, XM_004938382, XM_004940143, XM_004942982, XM_004944983, XM_004946810, XM_004946815, XM_004946817, XM_004947452, XM_004948237, XM_004950859, XM_015273860, XM_015273863, XM_015273871, XM_015274382, XM_015274385, XM_015274392, XM_015274396, XM_015274401, XM_015274407, XM_015274411, XM_015274425, XM_015274431, XM_015274436,
XM_015274440, XM_015274443, XM_015275956, XM_015276478, XM_015280196, XM_015280233, XM_015280412, XM_015280413, XM_015280494, XM_015280783, XM_015281390, XM_015282958, XM_015283627, XM_015284550, XM_015284551, XM_015284948, XM_015284958, XM_015284968, XM_015285474, XM_015285631, XM_015285640, XM_015285912, XM_015285916, XM_015285918, XM_015288026,
XM_015288129, XM_015289726, XM_015289938, XM_015289970, XM_015289971, XM_015289973, XM_015290333, XM_015290335, XM_015290341, XM_015290421, XM_015291781, XM_015292547, XM_015293618, XM_015293738, XM_015293739, XM_015294968, XM_015294970, XM_015294971, XM_015294972, XM_015294975, XM_015294976, XM_015294977, XM_015294979, XM_015294980, XM_015295251,
XM_015296167, XM_015296183, XM_015296185, XM_015296848, XM_015299628, XM_015299657, XM_015299726, XM_416699, XM_419890
